Organism: Homo sapiens
Source: Harmonizome dataset TISSUES Text-mining Tissue Protein Expression Evidence Scores
Set type: tissue
Association: protein-tissue associations from automated text-mining of biomedical literature
Measurement: association by text-mining

Genes (380):
REN, ACE, NOS3, KNG1, ALB, EDN1, EDNRA, SOD2, VWF, GJA5, ADO, CALCA, TAC1, VEGFA, NPPA, NOTCH3, NPY, NOTCH4, GJA4, GUCY2C, NPR1, CAT, SELP, ANGPT1, CYP2J2,
INS, AVP, VIP, CSN3, CABIN1, BMPR2, DECR1, HBA1, HBA2, PTGIR, FGF2, ICAM1, ADAMTS13, GJA1, CRB1, FGD1, TGFB1, GJC1, FN1, ALPG, ALPL, F8, ALPP, AGT, F3,
FLT1, TH, ANXA7, RICTOR, PTGS2, CAV1, ADM, NPS, CD34, VCAM1, MME, P2RX1, MMP2, NT5E, CST3, TREX1, HMOX1, PGF, APOE, AKT1, AGTR1, DNAH8, TNF, CYP20A1, ADORA1,
PLAT, EPHX2, MPV17, MMP9, DBH, ESAM, SELE, TBXAS1, MYH11, EFNB2, GP6, WT1, NOS1, CYP2B6, PDE5A, CTSC, COL4A1, FTL, TBXA2R, FTH1, AQP1, MLX, ARHGEF12, MPO, PLG,
FBXL20, SELL, MIS18A, FAM151B, EDN3, PCNA, CMA1, ADCY2, SLC25A44, TRPC1, VIPR1, RYR1, DUOX2, KLK1, DUOX1, CLEC1B, CRP, DDX52, GOLGA7, SERPINE1, TRPV1, PTGIS, PTGDS, UTS2, CCL2,
AIPL1, PCLAF, PTH, ENG, ACHE, NR3C2, ITPR3, CD68, ITM2B, NOS2, BRD4, ROCK1P1, PDLIM5, CD79A, MGAM, HMOX2, THBD, EPHB4, ITPR1, PPP1R12A, KCNMA1, SERPINC1, KDR, TRPV4, TIE1,
PPARG, ROCK1, IRX2-DT, PPIG, PRB3, SST, ACTL7B, CACNA1G, VTA1, TRPC6, CCN2, CDH5, PTGS1, CASP8, SMTN, ANGPT2, ADA, PXMP4, LPA, IL1B, APLNR, GPR75, TIMP1, SEBOX, DDAH1,
NPPC, TSPO, CBS, CACNA1H, SOD3, SELPLG, CASR, FGF1, PRTN3, AKR1B1, KCNJ2, ECE1, EDNRB, GZMM, MB, KCNA5, GAL, CALD1, GCG, DPP4, ACOT7, ACTL7A, PDYN, GLB1, APLN,
IGF1, F2, NOTCH1, KCNJ8, VEGFB, TPGS2, TIMP2, PGC, ACE2, ADORA2A, HIF1A, EDA, DLL4, P4HB, IGLV6-57, CASP3, RBMS2, RBM20, DDAH2, RGS5, SPP1, ISCA2, F5, IL6, TALDO1,
IGHA2, KCNIP3, TAC3, VEGFC, EHF, RASGRP2, EXT1, NOX4, EDN2, SIX2, MMP1, IGLV2-14, MYL12A, GAN, GRP, MTO1, TACR1, BCHE, MED17, MAPK3, CD151, MMP3, F13B, PDHX, PROKR1,
TTR, TRIM25, ADM2, TRPC7, CXCL12, GPX1, TRPM4, PDGFB, PTGER4, SNX10, THBS1, ADRA2C, ITGA2, MYLK, CTC1, CLIP3, SPAG7, ADORA3, PNMA2, LPAR1, CHAT, ADRA1D, CD300LG, ICAM2, PTP4A1,
VEGFD, CCR2, HLA-DOB, MGP, IGLV3-19, ITGAM, TGFB3, RBPJ, LBX2, ADCYAP1, MYH6, SLC6A11, IAPP, PLA2G1B, APOL1, ADRB2, LRBA, ENPEP, PRKG1, EMILIN1, CADM2, SLC9A1, NES, RPL30, TXN,
P2RY2, CDH18, G6PD, SUCNR1, DNAJA4, BMPR1A, MMP7, BIRC5, TPR, MCAM, POMC, SLC9A2, SLC9A9, PPP2R5C, CLDN5, CALCB, LYZ, VPS72, HSPA12B, TNNT2, RPIA, PCBP4, F2R, PROM1, ADRB1,
RAP1A, ABCE1, ACTG1, ATP5PF, ROCK2, CDH15, CD4, KCNN3, P2RY6, SRC, NOSIP, LDLR, TRPC5, KRIT1, LALBA, TF, PDE9A, NGFR, PF4, XAF1, IDH3G, STXBP5, FXYD4, ALLC, ADORA2B,
FXYD7, PTPRO, RBMS1, SLC9A5, RNF34, SLC9A6, TSPAN10, ITGAL, CAV3, SLFN12, C5AR1, IDH3A, ACTB, RIN3, FLT4, ADRA2A, CR2, FXYD1, PDGFRB, SLC12A1, ILK, PIGB, TRPC4, IDH3B, AASDHPPT,
DNM1, KCNN4, AGXT2, TERF2, SCX

Gene set: arteriole
A small branch of an artery (a vessel that carries blood high in oxygen away from the heart to the body) leading to a capillary. The oxygenated hemoglobin (oxyhemoglobin) makes the blood in arteries and arterioles look bright red. (BRENDA Tissue and Enzyme Source Ontology, BTO_0001997)
